Organism: Homo sapiens
Source: Enrichr library Rare Diseases GeneRIF ARCHS4 Predictions
Set type: genes associated with a disease
Resource: https://www.ncbi.nlm.nih.gov/gene/about-generif

Genes (200):
LAMP1, PLN, ACADVL, SLC12A4, PLEKHM2, DCAF6, C14orf180, WI2-1896O14.1, OPTN, DUSP3, NDRG2, BOK, GSN, HHATL, ZCCHC24, TPCN1, PDLIM5, PPP1R12B, S100A1, MMRN2, ADCY5, NRAP, ABLIM3, CKMT2, FNDC3B,
SYNPO, BCL2L2, PXDC1, MYZAP, DAB2IP, HSPB2-C11orf52, RPS6KA2, OGDH, ASAH1, TCEA3, HSPB7, CAST, MB, HSPB6, JPH2, PHLDB1, MYL9, IGF2R, TMEM127, COL15A1, MAPKAPK2, PLPP7, AQP7, PMP22, DES,
ALPK3, GPD1, FZD4, SMYD1, SHISA4, ACSL1, COL4A2, PLXND1, SASH1, SCARB2, GPD1L, NID1, SERPING1, GNS, LDHD, PTPRM, STBD1, SORBS1, PGM5, ADPRHL1, LRP1, LAMA4, TMBIM1, LAMC1, ARHGAP31,
CSRP3, H6PD, XIRP1, ADCY6, SNTA1, FABP3, MYOM2, NUCB1, SETD7, TNNC1, MAOB, CLIC5, NDST1, UNC45B, MYOM3, TRIP10, CDC50A, CASQ2, HRC, ATRN, STYXL2, CD93, RYR2, SVIL, ACO1,
HADHB, PGM1, JCAD, SLC25A4, FXYD1, CORO6, TNS2, SRL, TP53INP2, KIF13A, AC013461.1, RHOQ, OBSCN, MFN2, EPAS1, ABCA8, TGFBR2, TNS1, PALM2AKAP2, LMOD2, PRKACA, ALDH4A1, AFAP1L1, PTPRB, ALDH2,
ZBTB47, CMYA5, SIRPA, ITGA7, ARHGEF11, MRAS, KIF1C, PERM1, HSDL2, ENG, LIMS2, SYNM, TPM2, ACO2, ANO6, ARHGEF10L, SLC41A1, DENND5A, SORT1, RBM24, ARHGEF17, TSPAN9, MYOZ2, CD81, LAMA2,
MYO18A, NACC2, SPTBN1, PGAM2, TRIM54, ADAM9, MCAM, LPL, GASK1B, CTIF, KCNIP2, ANXA5, SEMA3G, FHL1, PPP1R3C, GABARAPL1, ACTN2, PDE4DIP, C1S, HSPB8, DKK3, KLF9, IL13RA1, TNS3, DOCK4,
NFE2L1, INPP5A, ATP2A2, TCAP, FYCO1, FITM1, CRAT, PFKFB3, HTRA1, MAP4, SGCG, AQP1, LDB3, SAMD4A, DDR2, PDGFRB, MYOM1, NEK7, CDC42BPB, MYL3, LAMB2, ANGPTL2, PSAP, TOM1L2, PALMD

Gene set: Coats disease
